Organism: Mus musculus
Source: Alliance of Genome Resources curated wild-type expression
Aspect: anatomical structure

Genes expressed here (481):
- Abcb1a: (TS28, RT-PCR)
- Abcg1: (TS28, RT-PCR)
- Abi1: (TS28, RT-PCR)
- Ace: (TS28, RT-PCR)
- Ache (acetylcholinesterase): (TS28, RT-PCR)
- Acta1: (TS28, RT-PCR)
- Ada: (TS28, RT-PCR)
- Adcy4: (TS28, RT-PCR)
- Adk: (TS28, RT-PCR)
- Adora1: (TS28, RT-PCR)
- Adora2a: (TS28, RT-PCR)
- Adora2b (adenosine A2b receptor): (TS28, RT-PCR)
- Adrb1: (TS28, RT-PCR)
- Ager: (TS28, RT-PCR)
- Ak2: (TS28, RT-PCR)
- Akt1: (TS28, RT-PCR)
- Alas2: (TS28, RT-PCR)
- Anxa5: (TS28, RT-PCR)
- Apc: (TS28, RT-PCR)
- Apoe: (TS28, RT-PCR)
- Aqp4: (TS28, RT-PCR)
- Arg1 (arginase, liver): (TS28, RT-PCR)
- Atf3: (TS28, RT-PCR)
- Atp6v0d1: (TS28, RT-PCR)
- Aurkb: (TS28, RT-PCR)
- Azgp1: (TS28, RT-PCR)
- Bad (BCL2-associated agonist of cell death): (TS28, RT-PCR)
- Bag1: (TS28, RT-PCR)
- Bak1: (TS28, RT-PCR)
- Bax (BCL2-associated X protein): (TS28, RT-PCR)
- Bcar1: (TS28, RT-PCR)
- Bcl2: (TS28, RT-PCR)
- Bcl2l1: (TS28, RT-PCR)
- Bcl2l2: (TS28, RT-PCR)
- Bcl6: (TS28, RT-PCR)
- Bid (BH3 interacting domain death agonist): (TS28, RT-PCR)
- Bmp8a: (TS28, RT-PCR)
- Braf: (TS28, RT-PCR)
- Brca1: (TS28, RT-PCR)
- Brca2: (TS28, RT-PCR)
- Btnl2: (TS28, RT-PCR) PMID:10803852
- Cacnb3: (TS28, RT-PCR)
- Calb1: (TS28, RT-PCR)
- Calb2: (TS28, RT-PCR)
- Camk2a: (TS28, RT-PCR)
- Camk2b: (TS28, RT-PCR)
- Camk4: (TS28, RT-PCR)
- Casp2: (TS28, RT-PCR)
- Cck: (TS28, RT-PCR)
- Ccl9: (TS28, RT-PCR)
- Ccna2: (TS28, RT-PCR)
- Ccnb1: (TS28, RT-PCR)
- Ccnd1: (TS28, RT-PCR)
- Ccnd2: (TS28, RT-PCR)
- Ccndbp1: (TS28, RT-PCR)
- Ccng1: (TS28, RT-PCR)
- Ccr2: (TS28, RT-PCR)
- Ccr5: (TS28, RT-PCR)
- Cd14: (TS28, RT-PCR)
- Cd2: (TS28, RT-PCR)
- Cd22: (TS28, RT-PCR)
- Cd247: (TS28, RT-PCR)
- Cd38: (TS28, RT-PCR)
- Cd4: (TS28, RT-PCR)
- Cd40: (TS28, RT-PCR)
- Cd44: (TS28, RT-PCR)
- Cd47: (TS28, RT-PCR)
- Cd53: (TS28, RT-PCR)
- Cd55: (TS28, RT-PCR)
- Cd7: (TS28, RT-PCR)
- Cd79b: (TS28, RT-PCR)
- Cd8a: (TS28, RT-PCR)
- Cd8b1: (TS28, RT-PCR)
- Cdc42: (TS28, RT-PCR)
- Cdh1: (TS28, RT-PCR)
- Cdk5: (TS28, RT-PCR)
- Cdx1: (TS28, RT-PCR)
- Cdx2: (TS28, RT-PCR)
- Cebpz: (TS28, RT-PCR)
- Cep250: (TS28, RT-PCR)
- Cfi: (TS28, RT-PCR)
- Cftr (CF transmembrane conductance regulator): (TS28, RT-PCR)
- Chga: (TS28, RT-PCR)
- Chgb: (TS28, RT-PCR)
- Chuk: (TS28, RT-PCR)
- Cidec: (TS28, RT-PCR)
- Clgn: (TS28, RT-PCR)
- Cnbp: (TS28, RT-PCR)
- Cnr1: (TS28, RT-PCR)
- Cnr2: (TS28, RT-PCR)
- Col4a1: (TS28, RT-PCR)
- Cox4i1: (TS28, RT-PCR)
- Cp (ceruloplasmin): (TS28, RT-PCR)
- Cr1l: (TS28, RT-PCR)
- Crip1: (TS28, RT-PCR)
- Csnk2a1: (TS28, RT-PCR)
- Ctcf: (TS28, RT-PCR)
- Ctnnb1: (TS28, RT-PCR)
- Cxcl12: (TS28, RT-PCR)
- Cybb: (TS28, RT-PCR)
- Cyp7b1: (TS28, RT-PCR)
- Dad1: (TS28, RT-PCR)
- Dag1: (TS28, RT-PCR)
- Ddx3x: (TS28, RT-PCR)
- Dgcr2: (TS28, RT-PCR)
- Dhh: (TS28, RT-PCR)
- Dio1: (TS28, RT-PCR)
- Dnajc2: (TS28, RT-PCR)
- Dnajc3: (TS28, RT-PCR)
- Drd1: (TS28, RT-PCR)
- Drd2: (TS28, RT-PCR)
- Drd3 (dopamine receptor D3): (TS28, RT-PCR)
- Drd4: (TS28, RT-PCR)
- Drd5: (TS28, RT-PCR)
- Drp2: (TS28, RT-PCR)
- Dsc2: (TS28, RT-PCR)
- Dvl2: (TS28, RT-PCR)
- Dvl3: (TS28, RT-PCR)
- Edn1: (TS28, RT-PCR)
- Eef1a1: (TS28, RT-PCR)
- Eef1a2: (TS28, RT-PCR)
- Efs: (TS28, RT-PCR)
- Egf: (TS28, RT-PCR)
- Ei24: (TS28, RT-PCR)
- Elavl2: (TS28, RT-PCR)
- En1: (TS28, RT-PCR)
- En2: (TS28, RT-PCR)
- Eno2: (TS28, RT-PCR)
- Eno3: (TS28, RT-PCR)
- Ephb4: (TS28, RT-PCR)
- Erbb2: (TS28, RT-PCR)
- Erbb3: (TS28, RT-PCR)
- Esr1 (estrogen receptor 1 (alpha)): (TS28, RT-PCR)
- Ezh2: (TS28, RT-PCR)
- Ezr: (TS28, RT-PCR)
- F7: (TS28, RT-PCR)
- F8: (TS28, RT-PCR)
- Fabp2: (TS28, RT-PCR)
- Fabp3: (TS28, RT-PCR)
- Fabp6: (TS28, RT-PCR)
- Fadd: (TS28, RT-PCR)
- Faf1: (TS28, RT-PCR)
- Fas: (TS28, RT-PCR)
- Fasl: (TS28, RT-PCR)
- Fbp2: (TS28, RT-PCR)
- Fgd1 (FYVE, RhoGEF and PH domain containing 1): (TS28, RT-PCR)
- Fgf9: (TS28, RT-PCR)
- Fgfr1: (TS28, RT-PCR)
- Fkbp5: (TS28, RT-PCR)
- Flot2: (TS28, RT-PCR)
- Flt1: (TS28, RT-PCR)
- Fnta: (TS28, RT-PCR)
- Fos: (TS28, RT-PCR)
- Fpgs: (TS28, RT-PCR)
- Frk (fyn-related kinase): (TS28, RT-PCR)
- Gad1: (TS28, RT-PCR)
- Gad2: (TS28, RT-PCR)
- Gal: (TS28, RT-PCR)
- Gas1: (TS28, RT-PCR)
- Gcdh: (TS28, RT-PCR)
- Gcg: (TS28, RT-PCR)
- Gck: (TS28, RT-PCR)
- Gcsam: (TS28, RT-PCR)
- Gdnf: (TS28, RT-PCR)
- Ghr: (TS28, RT-PCR)
- Ghrh: (TS28, RT-PCR)
- Gla: (TS28, RT-PCR)
- Glrp1: (TS28, RT-PCR)
- Gnb1: (TS28, RT-PCR)
- Gpr19: (TS28, RT-PCR)
- Gpr65: (TS28, RT-PCR)
- Gpr83: (TS28, RT-PCR)
- Grb2: (TS28, RT-PCR)
- Gria1: (TS28, RT-PCR)
- Gria2: (TS28, RT-PCR)
- Grid1: (TS28, RT-PCR)
- Grid2 (glutamate receptor, ionotropic, delta 2): (TS28, RT-PCR)
- Grin2a: (TS28, RT-PCR)
- Grin2c: (TS28, RT-PCR)
- Gsdme: (TS28, RT-PCR)
- Gstt2: (TS28, RT-PCR)
- Gsx1: (TS28, RT-PCR)
- H2-D1: (TS28, RT-PCR)
- H2-DMa: (TS28, RT-PCR)
- H2-DMb1: (TS28, RT-PCR)
- Hadh: (TS28, RT-PCR)
- Hars1 (histidyl-tRNA synthetase 1): (TS28, RT-PCR)
- Hccs (holocytochrome c synthetase): (TS28, RT-PCR)
- Hgf: (TS28, RT-PCR)
- Hnf4a: (TS28, RT-PCR)
- Hoxa10: (TS28, RT-PCR)
- Hoxa13: (TS28, RT-PCR)
- Hoxa2 (homeobox A2): (TS28, RT-PCR)
- Hoxa3: (TS28, RT-PCR)
- Hoxa5: (TS28, RT-PCR)
- Hoxa6: (TS28, RT-PCR)
- Hoxa7: (TS28, RT-PCR)
- Hoxb5 (homeobox B5): (TS28, RT-PCR)
- Hoxb6: (TS28, RT-PCR)
- Hoxb9: (TS28, RT-PCR)
- Hoxc10: (TS28, RT-PCR)
- Hoxc6: (TS28, RT-PCR)
- Hoxc8: (TS28, RT-PCR)
- Hoxc9: (TS28, RT-PCR)
- Hoxd3: (TS28, RT-PCR)
- Hoxd4: (TS28, RT-PCR)
- Hoxd9: (TS28, RT-PCR)
- Hspa1l: (TS28, RT-PCR)
- Hspa4l: (TS28, RT-PCR)
- Hspa5: (TS28, RT-PCR)
- Hspb1: (TS28, RT-PCR)
- Hspg2: (TS28, RT-PCR)
- Hsph1: (TS28, RT-PCR)
- Htr1a: (TS28, RT-PCR)
- Htr1b: (TS28, RT-PCR)
- Htr1d: (TS28, RT-PCR)
- Htr1f (5-hydroxytryptamine (serotonin) receptor 1F): (TS28, RT-PCR)
- Htr2a: (TS28, RT-PCR)
- Htr2b: (TS28, RT-PCR)
- Htr2c: (TS28, RT-PCR)
- Htr3a: (TS28, RT-PCR)
- Htr5a: (TS28, RT-PCR)
- Htr7: (TS28, RT-PCR)
- Id1: (TS28, RT-PCR)
- Idh2: (TS28, RT-PCR)
- Igf1r: (TS28, RT-PCR)
- Igf2: (TS28, RT-PCR)
- Igf2r: (TS28, RT-PCR)
- Igfbp7: (TS28, RT-PCR)
- Igh-8: (TS28, RT-PCR)
- Igh-V7183: (TS28, RT-PCR)
- Igkc: (TS28, RT-PCR)
- Ihh: (TS28, RT-PCR)
- Il2rg (interleukin 2 receptor, gamma chain): (TS28, RT-PCR)
- Ilk: (TS28, RT-PCR)
- Irf9: (TS28, RT-PCR)
- Irgm1: (TS28, RT-PCR)
- Irs1: (TS28, RT-PCR)
- Itga2: (TS28, RT-PCR)
- Itga3: (TS28, RT-PCR)
- Itga4: (TS28, RT-PCR)
- Itga5: (TS28, RT-PCR)
- Itga6: (TS28, RT-PCR)
- Itga7: (TS28, RT-PCR)
- Itgb1: (TS28, RT-PCR)
- Itgb2 (integrin beta 2): (TS28, RT-PCR)
- Itgb4: (TS28, RT-PCR)
- Itgb5: (TS28, RT-PCR)
- Jak1: (TS28, RT-PCR)
- Jak2: (TS28, RT-PCR)
- Jak3: (TS28, RT-PCR)
- Jun: (TS28, RT-PCR)
- Jund: (TS28, RT-PCR)
- Jup: (TS28, RT-PCR)
- Kcnab2 (potassium voltage-gated channel, shaker-related subfamily, beta member 2): (TS28, RT-PCR)
- Kcnh1: (TS28, RT-PCR)
- Kcnj12 (potassium inwardly-rectifying channel, subfamily J, member 12): (TS28, RT-PCR)
- Kcnj2: (TS28, RT-PCR)
- Kcnj3: (TS28, RT-PCR)
- Kcnj4 (potassium inwardly-rectifying channel, subfamily J, member 4): (TS28, RT-PCR)
- Kcnj5: (TS28, RT-PCR)
- Kcnj9: (TS28, RT-PCR)
- Kcnma1: (TS28, RT-PCR)
- Kdr: (TS28, RT-PCR)
- Klf3: (TS28, RT-PCR)
- Klk1b4: (TS28, RT-PCR)
- Kpna1: (TS28, RT-PCR)
- Kpna2: (TS28, RT-PCR)
- Kras: (TS28, RT-PCR)
- Lamb3: (TS28, RT-PCR)
- Laptm4a: (TS28, RT-PCR)
- Laptm5: (TS28, RT-PCR)
- Lep: (TS28, RT-PCR)
- Lepr: (TS28, RT-PCR)
- Lgals3bp: (TS28, RT-PCR)
- Lhb: (TS28, RT-PCR)
- Limk1: (TS28, RT-PCR)
- Lmnb1: (TS28, RT-PCR)
- Lpar1: (TS28, RT-PCR)
- Ltbr: (TS28, RT-PCR)
- Lyn: (TS28, RT-PCR)
- Mag: (TS28, RT-PCR)
- Map2k6: (TS28, RT-PCR)
- Map3k1: (TS28, RT-PCR)
- Map4k2: (TS28, RT-PCR)
- Mapk1: (TS28, RT-PCR)
- Mapk3: (TS28, RT-PCR)
- Mapre1: (TS28, RT-PCR)
- Mcl1 (myeloid cell leukemia sequence 1): (TS28, RT-PCR)
- Mcm7: (TS28, RT-PCR)
- Mdm2: (TS28, RT-PCR)
- Mea1: (TS28, RT-PCR)
- Mitf: (TS28, RT-PCR)
- Mmp7: (TS28, RT-PCR)
- Mnat1: (TS28, RT-PCR)
- Mns1: (TS28, RT-PCR)
- Ms4a1: (TS28, RT-PCR)
- mt-Nd3: (TS28, RT-PCR)
- Mtcp1: (TS28, RT-PCR)
- Mtnr1a: (TS28, RT-PCR)
- Myf5: (TS28, RT-PCR)
- Myh1: (TS28, RT-PCR)
- Myh11: (TS28, RT-PCR)
- Myl4: (TS28, RT-PCR)
- Myl6: (TS28, RT-PCR)
- Nefh (neurofilament, heavy polypeptide): (TS28, RT-PCR)
- Nefl: (TS28, RT-PCR)
- Nf1: (TS28, RT-PCR)
- Ngf: (TS28, RT-PCR)
- Nid1: (TS28, RT-PCR)
- Nos1: (TS28, RT-PCR)
- Nos2: (TS28, RT-PCR)
- Nos3: (TS28, RT-PCR)
- Notch1: (TS28, RT-PCR)
- Notch2: (TS28, RT-PCR)
- Notch3 (notch 3): (TS28, RT-PCR)
- Notch4 (notch 4): (TS28, RT-PCR)
- Nr2c2: (TS28, RT-PCR)
- Nt5e: (TS28, RT-PCR)
- Ntan1 (N-terminal Asn amidase): (TS28, RT-PCR)
- Oaz1: (TS28, RT-PCR)
- Ocln: (TS28, RT-PCR)
- Omp: (TS28, RT-PCR)
- Opn1sw: (TS28, RT-PCR)
- Oprd1: (TS28, RT-PCR)
- Oprk1: (TS28, RT-PCR)
- Oprl1: (TS28, RT-PCR)
- P2ry1: (TS28, RT-PCR)
- Pafah1b2: (TS28, RT-PCR)
- Pafah1b3 (platelet-activating factor acetylhydrolase, isoform 1b, subunit 3): (TS28, RT-PCR)
- Pde1c: (TS28, RT-PCR)
- Pdgfa: (TS28, RT-PCR)
- Pdia3: (TS28, RT-PCR)
- Pdx1: (TS28, RT-PCR)
- Penk: (TS28, RT-PCR)
- Pepd: (TS28, RT-PCR)
- Pkia: (TS28, RT-PCR)
- Pla2g2c: (TS28, RT-PCR)
- Plcb1: (TS28, RT-PCR)
- Plcg1: (TS28, RT-PCR)
- Plk4: (TS28, RT-PCR)
- Pml (promyelocytic leukemia): (TS28, RT-PCR)
- Pnoc: (TS28, RT-PCR)
- Pon1: (TS28, RT-PCR)
- Pon2: (TS28, RT-PCR)
- Pon3: (TS28, RT-PCR)
- Popdc2: (TS28, knock-in reporter) PMID:18189275
- Pou2af1: (TS28, RT-PCR)
- Ppm1g: (TS28, RT-PCR)
- Ppox: (TS28, RT-PCR)
- Prap1 (proline-rich acidic protein 1): (TS28, RT-PCR)
- Prdx2: (TS28, RT-PCR)
- Prdx3 (peroxiredoxin 3): (TS28, RT-PCR)
- Prkaca: (TS28, RT-PCR)
- Prkacb: (TS28, RT-PCR)
- Prkar1b: (TS28, RT-PCR)
- Prkar2a: (TS28, RT-PCR)
- Prkca: (TS28, RT-PCR)
- Prkcd (protein kinase C, delta): (TS28, RT-PCR)
- Prkcg: (TS28, RT-PCR)
- Prkch: (TS28, RT-PCR)
- Prkcq: (TS28, RT-PCR)
- Prkcz (protein kinase C, zeta): (TS28, RT-PCR)
- Prkd1: (TS28, RT-PCR)
- Prlr: (TS28, RT-PCR)
- Psap: (TS28, RT-PCR)
- Psen1: (TS28, RT-PCR)
- Psmc1: (TS28, RT-PCR)
- Ptgdr: (TS28, RT-PCR)
- Ptger1: (TS28, RT-PCR)
- Ptger2: (TS28, RT-PCR)
- Ptger3: (TS28, RT-PCR)
- Ptgir: (TS28, RT-PCR)
- Ptk2: (TS28, RT-PCR)
- Ptn: (TS28, RT-PCR)
- Ptpn11: (TS28, RT-PCR)
- Ptpn18: (TS28, RT-PCR)
- Rad21: (TS28, RT-PCR)
- Rara: (TS28, RT-PCR)
- Rarg: (TS28, RT-PCR)
- Ret (ret proto-oncogene): (TS28, RT-PCR)
- Rgl2: (TS28, RT-PCR)
- Rhod: (TS28, RT-PCR)
- Rida: (TS28, RT-PCR)
- Rnase1: (TS28, RT-PCR)
- Rora: (TS28, RT-PCR)
- Rps29 (ribosomal protein S29): (TS28, RT-PCR)
- Rps4x: (TS28, RT-PCR)
- Rpsa: (TS28, RT-PCR)
- Rras: (TS28, RT-PCR)
- Rtkn: (TS28, RT-PCR)
- Ryk: (TS28, RT-PCR)
- Scg2: (TS28, RT-PCR)
- Scg3: (TS28, RT-PCR)
- Sdf4: (TS28, RT-PCR)
- Sem1: (TS28, RT-PCR)
- Serpinb5: (TS28, RT-PCR)
- Shc3: (TS28, RT-PCR)
- Sis: (TS28, RT-PCR)
- Slc11a1: (TS28, RT-PCR)
- Slc1a1: (TS28, RT-PCR)
- Slc1a2: (TS28, RT-PCR)
- Slc22a6 (solute carrier family 22 (organic anion transporter), member 6): (TS28, RT-PCR)
- Slc23a3: (TS28, RT-PCR)
- Slc26a2: (TS28, RT-PCR)
- Slc2a1: (TS28, RT-PCR)
- Slc2a3: (TS28, RT-PCR)
- Slc2a4: (TS28, RT-PCR)
- Slc6a11: (TS28, RT-PCR)
- Slc6a12: (TS28, RT-PCR)
- Slc6a13: (TS28, RT-PCR)
- Slc6a9: (TS28, RT-PCR)
- Smc2: (TS28, RT-PCR)
- Sox1: (TS28, RT-PCR)
- Sox11: (TS28, RT-PCR)
- Sox14 (SRY (sex determining region Y)-box 14): (TS28, RT-PCR)
- Sox2: (TS28, RT-PCR)
- Sox4: (TS28, RT-PCR)
- Sox6: (TS28, RT-PCR)
- Sox7: (TS28, RT-PCR)
- Sox8: (TS28, RT-PCR)
- Sox9: (TS28, RT-PCR)
- Sqle: (TS28, RT-PCR)
- Sqstm1: (TS28, RT-PCR)
- Src: (TS28, RT-PCR)
- Srms: (TS28, RT-PCR)
- Sst: (TS28, RT-PCR)
- Sstr1: (TS28, RT-PCR)
- Sstr2: (TS28, RT-PCR)
- Sstr3: (TS28, RT-PCR)
- Sstr4 (somatostatin receptor 4): (TS28, RT-PCR)
- St8sia1: (TS28, RT-PCR)
- Stat1: (TS28, RT-PCR)
- Stat3 (signal transducer and activator of transcription 3): (TS28, RT-PCR)
- Stat5a: (TS28, RT-PCR)
- Stat5b: (TS28, RT-PCR)
- Tac2: (TS28, RT-PCR)
- Tank: (TS28, RT-PCR)
- Tbxa2r: (TS28, RT-PCR)
- Tfb2m: (TS28, RT-PCR)
- Tff3: (TS28, RT-PCR)
- Tgfa: (TS28, RT-PCR)
- Tjp1: (TS28, RT-PCR)
- Tkt: (TS28, RT-PCR)
- Tmpo: (TS28, RT-PCR)
- Tnf: (TS28, RT-PCR)
- Tnfrsf8: (TS28, RT-PCR)
- Tpsab1: (TS28, RT-PCR)
- Trac: (TS28, RT-PCR)
- Trbv14: (TS28, RT-PCR)
- Trp53: (TS28, RT-PCR)
- Tsg101: (TS28, RT-PCR)
- Tubb2a: (TS28, RT-PCR)
- Tubb4a: (TS28, RT-PCR)
- Tubb5: (TS28, RT-PCR)
- Ube2h: (TS28, RT-PCR)
- Usp10: (TS28, RT-PCR)
- Utrn: (TS28, RT-PCR)
- Vav2 (vav guanine nucleotide exchange factor 2): (TS28, RT-PCR)
- Vcl: (TS28, RT-PCR)
- Vegfa: (TS28, RT-PCR)
- Vegfb: (TS28, RT-PCR)
- Vil1: (TS28, RT-PCR)
- Vip: (TS28, RT-PCR)
- Vps35: (TS28, RT-PCR)
- Wnt1: (TS28, RT-PCR)
- Wnt11: (TS28, RT-PCR)
- Wnt3: (TS28, RT-PCR)
- Wnt5a: (TS28, RT-PCR)
- Wnt5b: (TS28, RT-PCR)
- Wnt7a: (TS28, RT-PCR)
- Xiap (X-linked inhibitor of apoptosis): (TS28, RT-PCR)
- Xrcc1: (TS28, RT-PCR)
- Ywhah: (TS28, RT-PCR)
- Ywhaq (tyrosine 3-monooxygenase/tryptophan 5-monooxygenase activation protein theta): (TS28, RT-PCR)
- Ywhaz: (TS28, RT-PCR)
- Zfp354a: (TS28, RT-PCR)
- Zfp36: (TS28, RT-PCR)
- Zfp36l1: (TS28, RT-PCR)
- Zic2 (zinc finger protein of the cerebellum 2): (TS28, RT-PCR)
- Zrsr2: (TS28, RT-PCR)

Structure: ascending colon
Identifier: EMAPA:35151
Parent terms: part of colon
